Organism: Homo sapiens
Source: Enrichr library Rummagene signatures
Set type: gene sets mined from supplementary tables of open-access papers
Resource: https://rummagene.com/

Labelled down (58):
- PANX1 (pannexin 1)
- RAP1BL (RAP1B like (pseudogene))
- CD63 (CD63 molecule)
- ACTB (actin beta)
- GNAQ (G protein subunit alpha q)
- A2M (alpha-2-macroglobulin)
- COL1A1 (collagen type I alpha 1 chain)
- CD81 (CD81 molecule)
- YWHAZ (tyrosine 3-monooxygenase/tryptophan 5-monooxygenase activation protein zeta)
- MYH9 (myosin heavy chain 9)
- ITGB3 (integrin subunit beta 3)
- GNG12 (G protein subunit gamma 12)
- COL1A2 (collagen type I alpha 2 chain)
- THBS1 (thrombospondin 1)
- ALDOA (aldolase, fructose-bisphosphate A)
- RRAS2 (RAS related 2)
- LGALS3 (galectin 3)
- IQGAP1 (IQ motif containing GTPase activating protein 1)
- MSN (moesin)
- COL6A3 (collagen type VI alpha 3 chain)
- PSMC4 (proteasome 26S subunit, ATPase 4)
- PPIA (peptidylprolyl isomerase A)
- PSAP (prosaposin)
- CFL1 (cofilin 1)
- CTNNA1 (catenin alpha 1)
- CDC42 (cell division cycle 42)
- GNA13 (G protein subunit alpha 13)
- FN1 (fibronectin 1)
- EZR (ezrin)
- SLC16A3 (solute carrier family 16 member 3)
- ACTN1 (actinin alpha 1)
- VCL (vinculin)
- THY1 (Thy-1 cell surface antigen)
- PDGFRB (platelet derived growth factor receptor beta)
- CLTC (clathrin heavy chain)
- RHOA (ras homolog family member A)
- CAV1 (caveolin 1)
- CLDN7 (claudin 7)
- CTSD (cathepsin D)
- GNAI1 (G protein subunit alpha i1)
- LAMP2 (lysosome associated membrane protein 2)
- CTSB (cathepsin B)
- TLN1 (talin 1)
- PPP2R1A (protein phosphatase 2 scaffold subunit Aalpha)
- RAP1B (RAP1B, member of RAS oncogene family)
- RRAS (RAS related)
- ARF1 (ARF GTPase 1)
- ITGA5 (integrin subunit alpha 5)
- RAB7A (RAB7A, member RAS oncogene family)
- GNA11 (G protein subunit alpha 11)
- KPNB1 (karyopherin subunit beta 1)
- ITGB1 (integrin subunit beta 1)
- LNPEP (leucyl and cystinyl aminopeptidase)
- DYNC1H1 (dynein cytoplasmic 1 heavy chain 1)
- FLNA (filamin A)
- GNAS (GNAS complex locus)
- CAP1 (cyclase associated actin cytoskeleton regulatory protein 1)
- EHD2 (EH domain containing 2)

Gene set: PMC5678157-41598 2017 15347 MOESM4 ESM.xls-hESCs Vs HFF down-Unnamed 0
Study: PMC5678157
